T-T
Homo sapiens, Harmonizome dataset COSMIC Cell Line Gene CNV Profiles

Set type: cell line
Association: gene-cell line associations by copy number variation of gene across cell lines
Measurement: copy number variation by microarray

High copy number (104):
FCGR1BP, SRGAP2D, H2BP1, HSD3B1, RUMY2, HSD3B2, HSD3BP4, LINC00622, HAO2, ZNF697, REG4, NGF, NBPF7P, NOTCH2, SYT6, ADAM30, TRIM33, PHGDH, TSHB, HMGCS2, TSPAN2, SYCP1, BCAS2, AP4B1-AS1, BCL2L15,
AMPD1, SIKE1, DENND2C, MAGI3, DCLRE1B, HIPK1, NRAS, RSBN1, PHTF1, CSDE1, DLGAP1-AS3, OLFML3, DLGAP1-AS4, PTPN22, AP4B1, LRFN5, MYL12A, DLGAP1-AS1, MYL12B, TGIF1, GAL, TESMIN, CPT1A, IGHMBP2, MRPL21,
MRGPRD, MRGPRF, TPCN2, FADD, MIR548K, SNORA31, PPFIA1, MYEOV, CTTN, ANO1, FGF3, FGF4, CCND1, FGF19, LTO1, EMBP1, DLGAP1-AS5, MYOM1, DLGAP1, FGD4, PPP6R3, DNM1L, PKP2, SYT10, BICD1,
YARS2, TMTC1, ERGIC2, FAR2, OVCH1-AS1, OVCH1, CCDC91, MANSC4, MRPS35, REP15, KLHL42, PPFIBP1, PTHLH, SMCO2, C12orf71, BMAL2, FGFR1OP2, MED21, TM7SF3, INTS13, STK38L, BHLHE41, RASSF8, RASSF8-AS1, MIR4302,
SSPN, ITPR2, KRAS, SHANK2
